4p16 3 copy number variation
Homo sapiens, Harmonizome dataset WikiPathways Pathways 2024

Link: https://www.wikipathways.org/pathways/WP5365.html
Set type: pathway
Association: protein-pathway associations from curated pathways
Measurement: association by literature curation

Genes (30):
ASPNAT, BCS1L, CBL, CKAP5, CLTCL1, ERI1, FAM53A, FGF2, FGFR3, FRS2, GAB1, GRB2, H3-3A, LETM1, MAPK1, MAPK3, NELFA, NELFB, NELFCD, NELFE, NICOL1, NSD2, PIK3R1, PLCG1, POLN,
SLBP, SOS1, TACC3, TMEM129, UBE2J2
